# MEPROBAMATE

Organism: Homo sapiens
Source: Probes & Drugs

Targets (20):
- GABRA1 (gamma-aminobutyric acid type A receptor subunit alpha1): positive allosteric modulator, agonist; drug target
- GABRA2 (gamma-aminobutyric acid type A receptor subunit alpha2): positive allosteric modulator, agonist; drug target
- GABRA3 (gamma-aminobutyric acid type A receptor subunit alpha3): positive allosteric modulator, agonist; drug target
- GABRA4 (gamma-aminobutyric acid type A receptor subunit alpha4): positive allosteric modulator, agonist; drug target
- GABRA5 (gamma-aminobutyric acid type A receptor subunit alpha5): positive allosteric modulator, agonist; drug target
- GABRA6 (gamma-aminobutyric acid type A receptor subunit alpha6): positive allosteric modulator, agonist; drug target
- GABRB1 (gamma-aminobutyric acid type A receptor subunit beta1): positive allosteric modulator, agonist; drug target
- GABRB2 (gamma-aminobutyric acid type A receptor subunit beta2): positive allosteric modulator, agonist; drug target
- GABRB3 (gamma-aminobutyric acid type A receptor subunit beta3): positive allosteric modulator, agonist; drug target
- GABRD (gamma-aminobutyric acid type A receptor subunit delta): positive allosteric modulator, agonist; drug target
- GABRE (gamma-aminobutyric acid type A receptor subunit epsilon): positive allosteric modulator, agonist; drug target
- GABRG1 (gamma-aminobutyric acid type A receptor subunit gamma1): positive allosteric modulator, agonist; drug target
- GABRG2 (gamma-aminobutyric acid type A receptor subunit gamma2): positive allosteric modulator, agonist; drug target
- GABRG3 (gamma-aminobutyric acid type A receptor subunit gamma3): positive allosteric modulator, agonist; drug target
- GABRP (gamma-aminobutyric acid type A receptor subunit pi): positive allosteric modulator, agonist; drug target
- GABRQ (gamma-aminobutyric acid type A receptor subunit theta): positive allosteric modulator, agonist; drug target
- HSD17B10 (hydroxysteroid 17-beta dehydrogenase 10): biochemical pActivity 4.4
- LMNA (lamin A/C): biochemical pActivity 6.35
- PDF (peptide deformylase, mitochondrial): inhibitor
- PRKCE (protein kinase C epsilon): stimulator
